TCCSUP URINARY TRACT TenPx21
Homo sapiens, Enrichr library CCLE Proteomics 2020

Set type: proteins with high abundance in a cell line or tissue by mass spectrometry
Resource: https://portals.broadinstitute.org/ccle

Genes (462):
ABCF1, ABLIM3, ACBD4, ACTA2, ACTB, ACTBL2, ACTN2, AGPAT1, AKR1B1, ALG10, ANAPC10, ANGPTL2, ANKLE2, ANKRD11, ANKRD26, ANOS1, ANXA11, APOL2, AR, ARFGAP1, ARHGAP17, ARHGAP21, ARHGAP22, ARHGAP24, ARHGAP26,
ARHGAP31, ARL6IP1, ASAP3, ATF4, ATP2B4, B2M, B3GAT3, B3GLCT, B3GNT9, BAALC, BCL2L12, BCL9L, BCORL1, BICDL1, BMP2K, BNC2, BRMS1, BRPF3, BTBD1, BTN3A3, C1QTNF6, CALD1, CAMK1, CAMSAP2, CASKIN1,
CASP1, CASP2, CCDC57, CCNB3, CD36, CD37, CD82, CDC27, CDC42EP1, CDC42EP2, CDH10, CDH12, CDKAL1, CDR2, CEBPB, CECR2, CEP89, CEP95, CHRDL2, CHST7, CITED2, CLCN4, CLIP1, CLIP2, CMPK2,
CNN1, CNN2, CNPY4, COG6, COL18A1, COL1A1, COL1A2, COL2A1, COMMD2, COPS7B, CORO2B, CPA4, CPNE2, CPOX, CPPED1, CRTC3, CSAD, CSRP1, CSRP3, CUL4B, CYB5B, CYTH2, DAB2, DAP, DAPK1,
DAPK3, DBN1, DCBLD1, DCLRE1A, DCUN1D3, DENND2B, DGKB, DIAPH3, DNMBP, DOCK11, DPM3, DPP4, DST, DVL2, DXO, DYNC1I1, E2F3, EAPP, EED, EEF1AKMT1, EFCAB7, ELAVL2, ELAVL3, ELF4, ELK4,
ELL2, ELOVL5, EMP3, EPC2, EPHA4, EPHB4, EREG, EZH2, FABP4, FAM234B, FANCG, FAP, FBLIM1, FBLN7, FBN1, FBN2, FBN3, FBXW11, FGF2, FILIP1, FILIP1L, FLNA, FLT1, FLYWCH1, FN1,
FSIP2, FZD7, GBP1, GBP2, GBP4, GCH1, GFPT2, GIMAP2, GLIPR1, GLT8D2, GLYR1, GNAI2, GNAS, GNB1, GPBP1, GPC6, GPRIN1, GPRIN2, GPX8, GRAMD2B, H1-4, HACD1, HACD2, HAUS5, HDAC7,
HEG1, HERC4, HLA-A, HLA-B, HLA-C, HMGN5, HMOX1, HOXB13, HOXD11, ICE1, IFI44, IFIT1, IFIT2, IFIT3, IFIT5, IGFBP4, IGFN1, ILK, ING4, INSM1, INTS15, IRX3, ITGA11, ITGA5, ITGB1,
ITPRIP, JPH3, JTB, JUN, KANK2, KANK4, KCTD5, KDELR1, KIAA0513, KIF3C, KIF4B, KIRREL1, KLHL4, KLHL8, KMT2E, LASP1, LEPROT, LIMK1, LIMS1, LMOD1, LRTM3, LSM12, LTBP1, LUM, LURAP1L,
LUZP1, LYPD1, MACF1, MAP3K10, MAP7D1, MED12L, MED31, MEIS1, MICAL2, MIER3, MLLT6, MMP16, MMRN1, MOSPD1, MOXD1, MPG, MPHOSPH8, MPO, MRI1, MSANTD2, MT-CO1, MTSS2, MTTP, MXRA8, MYH11,
MYH7, MYH9, MYL12A, MYL9, NCAPD3, NCAPG2, NCAPH2, NCOR2, NCS1, NEDD1, NEK7, NEXN, NFAT5, NKX2-2, NKX2-5, NKX3-1, NPHP4, NRM, NUMBL, OASL, OLFML2A, OLR1, OTUD5, PAGE5, PAIP1,
PALM, PARVA, PBX1, PCDHB13, PCDHGB5, PCSK1, PDCD1LG2, PDLIM1, PDLIM7, PEAK1, PIAS1, PIGL, PKD1, PLA2G4F, PLEKHG2, PLEKHG4, PLEKHM3, PLIN4, PLK2, PLP2, PLPP1, PLXDC2, PLXND1, PMP2, PODXL,
POTEF, PPP1R12A, PPP1R18, PRG2, PRLR, PRNP, PRR14, PSMB10, PSMB3, PSMB8, PSMB9, PSME3IP1, PTBP1, PTPN14, PWWP2A, RAB5IF, RAB8B, RABEP2, RANBP17, RAP2A, RAP2C, RBM15B, RBM7, RBMY1B, RBPMS,
RC3H2, RDH16, RFLNB, RFTN1, RFX2, RGS12, RGS17, RGS19, RIC1, RIMS2, RING1, RNF166, RNF181, RNF24, RNF34, RNFT2, RSAD2, RSU1, RUNX2, RXRG, S100A4, S100A6, SAR1A, SAR1B, SAXO6,
SCARA3, SCARF2, SCUBE2, SECTM1, SELENOK, SEMA5A, SERPINB8, SH2B1, SHCBP1, SHKBP1, SHROOM4, SIK2, SIVA1, SLC25A23, SLC39A4, SLC45A2, SLC4A4, SLC9A7, SLCO2A1, SMOX, SMTN, SNX7, SORBS3, SOX4, SPANXA1,
SPANXB1, SPANXC, SPEG, SPIN2B, SPOCK1, SPX, SRF, STEAP4, STK17A, STX11, STX2, SUFU, SURF4, SUV39H1, SUZ12, SYCE1, SYN1, TAF11, TAF12, TAF1C, TAGLN, TANGO6, TBCCD1, TCEAL3, TFPI,
TGFB1I1, TGIF2LX, THSD4, THY1, TLN1, TMCC1, TNS3, TOPAZ1, TPM1, TPM2, TPM3, TPM4, TRAM2, TRIM22, TRIM38, TSHZ3, TSPAN9, TSR2, TTC28, TUBA8, TXLNB, TXNDC15, TYROBP, UBTD2, UGGT2,
UGT1A10, USP1, VCAM1, VCAN, VCL, VCX3B, VKORC1, VOPP1, WAPL, WDR70, WNT5A, WWC3, ZBTB43, ZBTB45, ZC3H18, ZC3HAV1, ZC4H2, ZCCHC10, ZCCHC24, ZDHHC8, ZFP37, ZMIZ2, ZNF174, ZNF205, ZNF260,
ZNF276, ZNF281, ZNF484, ZNF646, ZNF655, ZNF658, ZNF724, ZNF813, ZNF816, ZNF821, ZWINT, ZYX
